Organism: Caenorhabditis elegans
Source: WormBase phenotype annotations

Genes whose perturbation gives this phenotype (1):
- unc-2 (Voltage-dependent calcium channel type A subunit alpha-1): (allele) WB:WBVar00144790

Further genes annotated to more specific terms (19):
eat-4, phf-10, cox-6B, swsn-9, tsp-17, nhr-15, swsn-2.2, ham-3, cbp-1, F33E11.3, unc-36, swsn-4, perm-3, swsn-6, swsn-7, ZK616.5, swsn-1, glit-1, swsn-3

Phenotype: drug adaptation variant
Animals show variations in their decreased responsiveness after prolonged or repeated exposure to a drug compared to that in control.
Identifier: WBPhenotype:0000555
Parent terms: is a drug response variant
Child terms with annotated genes: dopamine adaptation variant (5); acute functional tolerance to alcohol defective (15)
